bird fancier's lung
Rattus norvegicus, Alliance of Genome Resources disease annotations

An extrinsic allergic alveolitis which is caused by inhalation of antigens from avian excreta. The disease has symptom abrupt onset of dyspnea, has symptom cough, has symptom malaise, and has symptom fever, after exposure to antigen.

Identifier: DOID:13891
Synonyms: avian hypersensitivity pneumonitides; Avian Hypersensitivity Pneumonitis; bird breeder's lung; Bird Fancier's Lungs; Bird Fancier Lung; Bird Fanciers Lung
Parent terms: is a extrinsic allergic alveolitis; is a Occupational Diseases
Evidence codes: IEA electronic annotation

Associated genes (1):
- Muc1 (mucin 1, cell surface associated): marker via orthology, IEA based on MUC1 (Hsa)
